regulation of bicellular tight junction assembly (GO:2000810)
Rattus norvegicus, miEAA, GO Annotations indirect mature

microRNAs (2):
rno-miR-1-3p, rno-miR-203a-3p
